Relations of Homo sapiens DLX3 in curated interaction databases, through Pathway Commons

DLX3 interacts with APBB2 (IntAct) [PMID 32814053]; ATXN1 (IntAct) [PMID 32814053]; BANP (IntAct/BioGRID) [PMID 26871637]; CASP6 (IntAct) [PMID 32814053]; DCTN1 (IntAct) [PMID 32814053]; FGFR3 (IntAct) [PMID 32814053]; GCM1 (IntAct) [PMID 28515447]; HTT (IntAct) [PMID 32814053]; LAMP2 (IntAct) [PMID 32814053]; POU4F2 (IntAct/BioGRID) [PMID 32296183]; PRKCA (HPRD) [PMID 11343707]; PRPF40A (IntAct) [PMID 32814053]; SNCA (IntAct) [PMID 32814053]; TBL1X (IntAct/BioGRID) [PMID 21988832]; TDP2 (IntAct/BioGRID) [PMID 21988832]; UBQLN1 (IntAct) [PMID 32814053].